Organism: Homo sapiens
Source: MSigDB 2026.2.Hs, GO cellular component

Members (25):
- IFT122 (intraflagellar transport 122)
- IFT140 (intraflagellar transport 140)
- IFT172 (intraflagellar transport 172)
- IFT20 (intraflagellar transport 20)
- IFT22 (intraflagellar transport 22)
- IFT25 (intraflagellar transport 25)
- IFT27 (intraflagellar transport 27)
- IFT38 (intraflagellar transport 38)
- IFT43 (intraflagellar transport 43)
- IFT46 (intraflagellar transport 46)
- IFT52 (intraflagellar transport 52)
- IFT54 (intraflagellar transport 54)
- IFT56 (intraflagellar transport 56)
- IFT57 (intraflagellar transport 57)
- IFT70A (intraflagellar transport 70A)
- IFT70B (intraflagellar transport 70B)
- IFT74 (intraflagellar transport 74)
- IFT80 (intraflagellar transport 80)
- IFT81 (intraflagellar transport 81)
- IFT88 (intraflagellar transport 88)
- TTC21A (tetratricopeptide repeat domain 21A)
- TTC21B (tetratricopeptide repeat domain 21B)
- UBXN10 (UBX domain protein 10)
- WDR19 (WD repeat domain 19)
- WDR35 (WD repeat domain 35)

Gene set: GOCC_INTRACILIARY_TRANSPORT_PARTICLE
intraciliary transport particle
Exact source: GO:0030990
